# establishment of endoplasmic reticulum localization to postsynapse

Organism: Homo sapiens
Source: SynGO expert annotations, shown on human orthologs

Genes annotated directly (1):
- MYO5A (myosin VA): (Intact tissue, Cultured neurons, Genetic transformation, Over-expression, Confocal, Two-photon microscopy) PMID 21151132

Identifier: GO:0099089
Parent terms: under transport
